GO term: phosphotyrosine residue binding
Species: Caenorhabditis elegans
Database: Gene Ontology annotations
Description: Binding to a phosphorylated tyrosine residue within a protein.
Identifier: GO:0001784
Parent terms: is a protein phosphorylated amino acid binding
Aspect: molecular function
Evidence codes: IBA biological aspect of ancestor; IEA electronic annotation

Genes annotated directly (3):
- sem-5 (Sex muscle abnormal protein 5): enables, IBA
- ptp-2 (Tyrosine-protein phosphatase non-receptor type ptp-2): enables, IBA
- sli-1 (E3 ubiquitin-protein ligase CBL): enables, IEA
